Organism: Rattus norvegicus
Source: Rat Genome Database, Mammalian Phenotype annotations

Genes whose perturbation gives this phenotype (1):
- Sh2b3 (SH2B adaptor protein 3): PMID:25776069

Phenotype: increased regulatory T cell number
greater number of the specialized subpopulation of T cells that act to suppress activation of the immune system and thus maintain immune system homeostasis and prevent pathological self-reactivity
Identifier: MP:0004973
Synonyms: increased suppressor T cell number; increased Treg cell number
Parent terms: is a abnormal regulatory T cell number; is a increased T cell number
